Organism: Mus musculus
Source: Gene Ontology annotations
Aspect: biological process
Evidence codes: IDA direct assay; IEA electronic annotation; IGI genetic interaction; IMP mutant phenotype; ISO sequence orthology; ISS sequence or structural similarity

Genes annotated directly (5):
- Hells (helicase, lymphoid specific): acts upstream of or within, IMP PMID:11711429
- Hltf (helicase-like transcription factor): involved in, ISS; IEA; ISO
- Dnmt1 (DNA methyltransferase 1): acts upstream of or within, IDA PMID:11399088; IMP (has input Gcna) PMID:16887828; IMP (has input Sfrp1; has input Fas) PMID:24105743; IGI with Dnmt3b, Dnmt3a PMID:27841881; 1 more | involved in, IMP PMID:17893328; IDA PMID:21518897; IDA PMID:22323818; IEA; 1 more
- Mettl3 (methyltransferase 3, N6-adenosine-methyltransferase complex catalytic subunit): acts upstream of or within, IMP PMID:35122073
- Uhrf1 (ubiquitin-like, containing PHD and RING finger domains, 1): involved in, IDA PMID:26065575; IEA; ISO

GO term: chromosomal DNA methylation maintenance following DNA replication
The process that maintains methylated cytosine in newly synthesized DNA following DNA replication. After the establishment of novel DNA methylation marks, the newly created patterns must be faithfully transmitted by maintenance DNA methyltransferases during cell division.
Identifier: GO:0141119
Synonyms: DNA methylation maintenance following cell division; DNA methylation maintenance following DNA replication; genome methylation maintenance following DNA replication
Parent terms: is a chromatin organization
